Organism: Homo sapiens
Source: Alliance of Genome Resources disease annotations
Evidence codes: IAGP association of genotype and phenotype

Associated genes (1):
- MAP2K1 (mitogen-activated protein kinase kinase 1): implicated, IAGP

Disease: melorheostosis
An osteosclerosis that has material basis in a mutation of the LEMD3 gene which results in a hyperdense bony cortex.
Identifier: DOID:4253
Synonyms: MEL; Melorheostoses; MELORHEOSTOSIS, ISOLATED; MELORHEOSTOSIS, ISOLATED, SOMATIC MOSAIC; Melorheostosis of Leri
Parent terms: is a osteosclerosis
